Organism: Xenopus laevis
Source: Alliance of Genome Resources curated wild-type expression (part 2 of 6)

Genes expressed here, continued:
- dhcr7.S: (NF stage 13 to 29/30, RNA in situ) PMID:15763213
- dhfr.L: (NF stage 22, RNA in situ) PMID:26144049; (NF stage 29 and 30, RNA in situ) PMID:26144049; 1 more
- dhh.L: (NF stage 41, RNA in situ) PMID:12620982
- dhrs3.L: (NF stage 29 and 30, RNA in situ) PMID:20563993; (NF stage 15, RNA in situ) PMID:20563993; 3 more
- dicer1.S: (NF stage 31, RNA in situ) PMID:20197067; (NF stage 24, RNA in situ) PMID:20197067
- dimt1.L: (NF stage 37 and 38, RNA in situ) PMID:15254896; (NF stage 28, RNA in situ) PMID:15254896
- dio2.L: (NF stage 35 and 36, RNA in situ) PMID:14729480; (NF stage 53, RNA in situ) PMID:14729480; 3 more
- dio3.L: (NF stage 61, RNA in situ) PMID:9806770
- dkk1.L: (NF stage 26, RNA in situ) PMID:10495270; (NF stage 26, RNA in situ) PMID:17266950; 2 more
- dkk1.S: (NF stage 26, RNA in situ) PMID:10495270; (NF stage 32, RNA in situ) PMID:10495270; 4 more
- dkk2.L: (NF stage 32, RNA in situ) PMID:22196400
- dleu7.L: (NF stage 28, RNA in situ) PMID:22939871
- dll1.L: (NF stage 25, RNA in situ) PMID:25354457; (NF stage 26, RNA in situ) PMID:18571637; 33 more
- dll3.L (delta like canonical Notch ligand 3 L homeolog): (NF stage 21, RNA in situ) PMID:16397897; (NF stage 40, RNA in situ) PMID:12204256; 20 more
- dlx1.L: (NF stage 33 and 34, RNA in situ) PMID:25446275
- dlx2.L: (adult frog stage, RNA in situ) PMID:15174073; (NF stage 25, RNA in situ) PMID:8100768; 10 more
- dlx3.S: (NF stage 33 and 34, RNA in situ) PMID:25446275; (NF stage 32 to 33/34, RNA in situ) PMID:15223346; 1 more
- dlx4.S: (NF stage 33 and 34, RNA in situ) PMID:25446275; (NF stage 35 and 36 to 37/38, RNA in situ) PMID:25446275
- dlx5.L: (NF stage 28 to 32, RNA in situ) PMID:31980437; (NF stage 32, RNA in situ) PMID:9188756; 15 more
- dlx6.L: (NF stage 33 and 34, RNA in situ) PMID:25446275
- dmrta1.L: (NF stage 28 to 29/30, RNA in situ) PMID:16061812; (NF stage 28, RNA in situ) PMID:16061812; 2 more
- dmrta1.S: (NF stage 25, RNA in situ) PMID:23064029; (NF stage 22, RNA in situ) PMID:23064029; 1 more
- dmrta2.S: (NF stage 28, RNA in situ) PMID:23064029; (NF stage 22, RNA in situ) PMID:23064029; 3 more
- dnaaf5.L: (NF stage 35 and 36, RNA in situ) PMID:15254896; (NF stage 28 to 29/30, RNA in situ) PMID:15254896
- dnah11.L: (NF stage 33 and 34, RNA in situ) PMID:19450574
- dnah5.L: (NF stage 33 and 34, RNA in situ) PMID:19450574; (NF stage 18, RNA in situ) PMID:19450574
- dnah9.S: (NF stage 33 and 34, RNA in situ) PMID:19450574; (NF stage 16, RNA in situ) PMID:19450574; 1 more
- dnaja4.2.S: (NF stage 24 to 33/34, RNA in situ) PMID:25403746
- dnajc27.L: (NF stage 24, RNA in situ) PMID:11960701; (NF stage 28, RNA in situ) PMID:11960701; 1 more
- dnmbp.L: (NF stage 26 to 37/38, RNA in situ) PMID:30863317
- dnmbp.S: (NF stage 26 to 37/38, RNA in situ) PMID:30863317
- dnmt1.L: (NF stage 15 to 20, RNA in situ) PMID:28634230; (NF stage 23, RNA in situ) PMID:10673503; 2 more
- dot1l.L: (NF stage 26 to 32, RNA in situ) PMID:28634230
- dpm1.S: (NF stage 24 to 33/34, RNA in situ) PMID:25403746; (NF stage 10 to 20, RNA in situ) PMID:25403746
- dpysl2.L: (NF stage 28, RNA in situ) PMID:9675418; (NF stage 27, RNA in situ) PMID:9675418; 3 more
- dpysl3.L (dihydropyrimidinase like 3 L homeolog): (NF stage 37 and 38, RNA in situ) PMID:17554687; (NF stage 28, RNA in situ) PMID:17554687; 6 more
- dpysl3.S: (NF stage 14, RNA in situ) PMID:19235717; (NF stage 24, RNA in situ) PMID:18627098; 1 more
- drd1.L: (NF stage 66, RNA in situ) PMID:23197594
- drd1c.L: (NF stage 66, RNA in situ) PMID:23197594
- drd5.L: (NF stage 66, RNA in situ) PMID:23197594
- drg1.L: (NF stage 22, RNA in situ) PMID:8179998; (NF stage 27, RNA in situ) PMID:14644502; 3 more
- drg2.S: (NF stage 32, RNA in situ) PMID:14644502; (NF stage 27, RNA in situ) PMID:14644502
- dse.L: (NF stage 33 and 34, RNA in situ) PMID:29370293; (NF stage 31, RNA in situ) PMID:29370293; 2 more
- dse.S: (NF stage 23 to 40, RNA in situ) PMID:29370293; (NF stage 27, RNA in situ) PMID:29370293; 1 more
- dsel.L: (NF stage 35 and 36, RNA in situ) PMID:29370293; (NF stage 43, RNA in situ) PMID:29370293; 4 more
- dtx1.L: (NF stage 32, RNA in situ) PMID:14516693; (NF stage 26, RNA in situ) PMID:14516693; 1 more
- dusp6.L: (NF stage 33 and 34, RNA in situ) PMID:15704110; (NF stage 17 to 22, RNA in situ) PMID:15704110; 2 more
- dvl1.L: (NF stage 29 and 30, RNA in situ) PMID:19618470; (NF stage 20, RNA in situ) PMID:19618470
- dvl2.L: (NF stage 32, RNA in situ) PMID:21896182; (NF stage 23, RNA in situ) PMID:19618470; 2 more
- dvl3.L: (NF stage 35 and 36, RNA in situ) PMID:19618470
- dyrk1a.2.L: (NF stage 26 to 32, RNA in situ) PMID:28634230
- dyrk1a.L: (NF stage 29 and 30 to 31, RNA in situ) PMID:31263215; (NF stage 35 and 36 to 40, RNA in situ) PMID:31263215; 1 more
- e2f1.L (E2F transcription factor 1 L homeolog): (NF stage 26 to 32, RNA in situ) PMID:28634230
- e2f3.S: (NF stage 29 and 30, RNA in situ) PMID:10882064; (NF stage 25, RNA in situ) PMID:10882064
- e2f7.L: (NF stage 31, RNA in situ) PMID:30311321; (NF stage 33 and 34, RNA in situ) PMID:30311321
- e4f1.L: (NF stage 28, RNA in situ) PMID:18418350; (NF stage 27 to 28, RNA in situ) PMID:18418350
- ebf2.L: (NF stage 14, RNA in situ) PMID:29518376
- ebf2.S: (NF stage 37 and 38, RNA in situ) PMID:21839736; (NF stage 28, RNA in situ) PMID:21839736; 8 more
- ebf3.L: (NF stage 17, RNA in situ) PMID:11336510; (NF stage 14 to 15, RNA in situ) PMID:21839736; 16 more
- edn3.L: (NF stage 25 to 31, RNA in situ) PMID:21538684; (NF stage 31, RNA in situ) PMID:21538684; 1 more
- ednrb2.L: (NF stage 28, RNA in situ) PMID:27677704; (NF stage 35 and 36, RNA in situ) PMID:27677704
- ednrb2.S: (NF stage 32, RNA in situ) PMID:21538684; (NF stage 35 and 36, RNA in situ) PMID:27677704; 7 more
- eed.L: (NF stage 33 and 34, RNA in situ) PMID:19877271; (NF stage 35 and 36, RNA in situ) PMID:25617436; 2 more
- eef1a1.L: (NF stage 66, RNA in situ) PMID:21722626
- eef1a2.L: (NF stage 25 to 33/34, RNA in situ) PMID:9375795; (NF stage 27, RNA in situ) PMID:9375795; 2 more
- eeig1.L: (NF stage 32, RNA in situ) PMID:22196400
- eeig2.L: (NF stage 32, RNA in situ) PMID:22196400
- efhc1.L: (NF stage 32, RNA in situ) PMID:26783883
- efna3.L: (NF stage 32, RNA in situ) PMID:21084603
- efnb1.L: (NF stage 40 to 60, RNA in situ) PMID:12165469; (NF stage 26 to 27, RNA in situ) PMID:23475958; 4 more
- efnb2.L: (NF stage 56, RNA in situ) PMID:15558486; (NF stage 40 to 60, RNA in situ) PMID:12165469; 1 more
- efnb2.S: (NF stage 21, RNA in situ) PMID:9259557; (NF stage 20, RNA in situ) PMID:20667918; 1 more
- egfr.L: (NF stage 22 to 44, RNA in situ) PMID:16258939; (NF stage 27 to 28, RNA in situ) PMID:16258939
- egr2.L: (NF stage 14, RNA in situ) PMID:22562199; (NF stage 14, RNA in situ) PMID:19268445; 157 more
- egr4.L: (NF stage 14 to 15, RNA in situ) PMID:29086464
- ehmt2.L: (NF stage 26 to 32, RNA in situ) PMID:28634230
- eif3b.L: (NF stage 29 and 30, RNA in situ) PMID:9831640
- eif3c.L: (NF stage 26 to 32, RNA in situ) PMID:28634230
- eif4a3.S: (NF stage 27, RNA in situ) PMID:9334272; (NF stage 23, RNA in situ) PMID:9334272
- eif4g1.S: (NF stage 26 to 32, RNA in situ) PMID:28634230
- eif4g2.S: (NF stage 29 and 30, RNA in situ) PMID:9831640
- eif5a2.L: (NF stage 32, RNA in situ) PMID:21084603
- eif5b.L: (NF stage 20, RNA in situ) PMID:21069826; (NF stage 33 and 34, RNA in situ) PMID:21069826; 2 more
- elapor1.L (endosome-lysosome associated apoptosis and autophagy regulator 1 L homeolog): (NF stage 32, RNA in situ) PMID:22196400
- elapor1.S: (NF stage 32, RNA in situ) PMID:22196400
- elapor2.L: (NF stage 32, RNA in situ) PMID:22196400; (NF stage 40, RNA in situ) PMID:17475571
- elavl2.S: (NF stage 40, RNA in situ) PMID:10473128
- elavl3.L: (NF stage 17, RNA in situ) PMID:10473128; (NF stage 17, RNA in situ) PMID:18855900; 15 more
- elavl4.L: (NF stage 18, RNA in situ) PMID:10473128; (NF stage 40, RNA in situ) PMID:10473128; 4 more
- elf1.L: (NF stage 37 and 38, RNA in situ) PMID:21069826
- elk4.S: (NF stage 20, RNA in situ) PMID:11731264; (NF stage 35 and 36, RNA in situ) PMID:11731264
- elmo2.L: (NF stage 32, RNA in situ) PMID:25516973
- elp3.L: (NF stage 26, RNA in situ) PMID:27189455
- emx1.L (empty spiracles homeobox 1, L homeolog): (NF stage 35 and 36, RNA in situ) PMID:12204256; (NF stage 32 to 35/36, RNA in situ) PMID:12204256; 5 more
- emx1.S: (NF stage 35 and 36, RNA in situ) PMID:25793641; (NF stage 25 to 28, RNA in situ) PMID:21529371; 4 more
- emx1l.L: (NF stage 44 to 49, RNA in situ) PMID:15174073; (adult frog stage, RNA in situ) PMID:15174073; 7 more
- emx1l.S: (NF stage 21 to 22, RNA in situ) PMID:9545539; (NF stage 22, RNA in situ) PMID:24496630; 15 more
- emx2.L: (NF stage 28, RNA in situ) PMID:25446275; (NF stage 27, RNA in situ) PMID:25281935; 15 more
- en1.L (engrailed homeobox 1 L homeolog): (NF stage 20, RNA in situ) PMID:22564795; (NF stage 33 and 34, RNA in situ) PMID:15201218; 6 more
- en2.L: (NF stage 14, RNA in situ) PMID:22562199; (NF stage 14, RNA in situ) PMID:22291023; 152 more
- enah.L: (NF stage 28, RNA in situ) PMID:15778995; (NF stage 35 and 36, RNA in situ) PMID:15778995
- enc1.2.L: (NF stage 24 to 32, RNA in situ) PMID:12972004; (NF stage 14, RNA in situ) PMID:21276789; 1 more
- enc1.L: (NF stage 10 to 21, RNA in situ) PMID:12972004; (NF stage 24 to 32, RNA in situ) PMID:12972004
- enox1.S: (NF stage 32, RNA in situ) PMID:21526205
- enpp1.L: (NF stage 41, RNA in situ) PMID:19598106; (NF stage 35 and 36, RNA in situ) PMID:19598106
- enpp2.L (ectonucleotide pyrophosphatase/phosphodiesterase 2 L homeolog): (NF stage 32, RNA in situ) PMID:19598106; (NF stage 26, RNA in situ) PMID:19598106
- enpp2.S: (NF stage 32, RNA in situ) PMID:19598106
- enpp4.L: (NF stage 37 and 38, RNA in situ) PMID:19598106; (NF stage 32, RNA in situ) PMID:19598106; 1 more
- enpp6.L: (NF stage 28, RNA in situ) PMID:19598106
- entpd3.L: (NF stage 33 and 34 to 39, RNA in situ) PMID:16380227
- entpd6.L: (NF stage 41, RNA in situ) PMID:16380227
- eomes.L: (NF stage 31 to 32, RNA in situ) PMID:25005894; (NF stage 28, RNA in situ) PMID:9739133; 15 more
- ep300.L: (NF stage 32, RNA in situ) PMID:9838038; (NF stage 22, RNA in situ) PMID:9838038; 2 more
- ep400.L: (NF stage 28 to 35/36, RNA in situ) PMID:14729263; (NF stage 29 and 30, RNA in situ) PMID:14729263
- epb41l4a.S: (NF stage 3 (4-cell) to 35/36, RNA in situ) PMID:21556855
- epha2.L: (NF stage 18, RNA in situ) PMID:22399680; (NF stage 21, RNA in situ) PMID:11566848; 3 more
- epha4.L: (NF stage 29 and 30 to 35/36, RNA in situ) PMID:27993984; (NF stage 20, RNA in situ) PMID:16554360; 1 more
- epha4.S: (NF stage 20, RNA in situ) PMID:8575301; (NF stage 11 to 37/38, RNA in situ) PMID:7918105; 8 more
- ephb1.L: (NF stage 40 to 60, RNA in situ) PMID:12165469
- ephb1.S: (NF stage 33 and 34, RNA in situ) PMID:10603345
- ephb3.L: (NF stage 33 and 34, RNA in situ) PMID:10603345
- ephb4.L: (NF stage 33 and 34, RNA in situ) PMID:10603345
- epor.L: (NF stage 48 to 49, RNA in situ) PMID:32678123
- eps15l1.S: (NF stage 35 and 36, RNA in situ) PMID:22724065
- erbb2.S (erb-b2 receptor tyrosine kinase 2 S homeolog): (NF stage 33 and 34, RNA in situ) PMID:16258939; (NF stage 26 to 28, RNA in situ) PMID:16258939; 2 more
- erbb3.L: (NF stage 28, RNA in situ) PMID:16258939
- erbb4.L: (NF stage 22 to 25, RNA in situ) PMID:16258939; (NF stage 27, RNA in situ) PMID:16258939
- erf.L: (NF stage 14, RNA in situ) PMID:23824578
- erf.S: (NF stage 28, RNA in situ) PMID:23824578; (NF stage 18, RNA in situ) PMID:23824578; 2 more
- erg.L: (NF stage 35 and 36, RNA in situ) PMID:22927795; (NF stage 33 and 34, RNA in situ) PMID:22927795
- ern1.S: (NF stage 31, RNA in situ) PMID:18191552; (NF stage 26, RNA in situ) PMID:18191552
- errfi1.S: (NF stage 24, RNA in situ) PMID:15298682; (NF stage 26, RNA in situ) PMID:15298682
- ets1.S: (NF stage 21 to 22, RNA in situ) PMID:9303349; (NF stage 22 to 23, RNA in situ) PMID:9303349; 2 more
- ets2.S (v-ets avian erythroblastosis virus E26 oncogene homolog 2 S homeolog): (NF stage 29 and 30, RNA in situ) PMID:9303349; (NF stage 56 to 62, RNA in situ) PMID:9303349; 1 more
- etv1.S: (NF stage 17, RNA in situ) PMID:10096064; (NF stage 28, RNA in situ) PMID:19059393; 11 more
- evl.L: (NF stage 45, RNA in situ) PMID:17635997; (NF stage 35 and 36, RNA in situ) PMID:15661649; 1 more
- evx1.L: (NF stage 15 to 29/30, RNA in situ) PMID:9533951; (NF stage 35 and 36, RNA in situ) PMID:2576399; 2 more
- eya1.L: (NF stage 29 and 30, RNA in situ) PMID:11335132; (NF stage 27, RNA in situ) PMID:27241911; 5 more
- eya2.L: (NF stage 20, RNA in situ) PMID:21089078; (NF stage 24, RNA in situ) PMID:21089078; 1 more
- eya2.S (EYA transcriptional coactivator and phosphatase 2 S homeolog): (NF stage 24, RNA in situ) PMID:21089078; (NF stage 35 and 36, RNA in situ) PMID:21089078; 1 more
- eya3.L: (NF stage 25 to 37/38, RNA in situ) PMID:17477401
- ezh2.L: (NF stage 33 and 34, RNA in situ) PMID:19877271; (NF stage 15 to 20, RNA in situ) PMID:28634230; 7 more
- f2.L: (NF stage 29 and 30, RNA in situ) PMID:15763213
- f2r.L: (NF stage 31, RNA in situ) PMID:14516676; (NF stage 22 to 66, RNA in situ) PMID:14516676
- fam107a.S: (NF stage 21, RNA in situ) PMID:17637457; (NF stage 26, RNA in situ) PMID:17637457; 1 more
- fam168b.L: (NF stage 33 and 34, RNA in situ) PMID:29158442
- fam222b.S: (NF stage 35 and 36 to 37/38, RNA in situ) PMID:24155242
- fam3c.L: (NF stage 32, RNA in situ) PMID:20059962
- fam50a.L: (NF stage 28, RNA in situ) PMID:30311321; (NF stage 33 and 34, RNA in situ) PMID:30311321
- fam50a.S: (NF stage 28 to 32, RNA in situ) PMID:30311321; (NF stage 25, RNA in situ) PMID:30311321
- fam89a.L: (NF stage 24 to 33/34, RNA in situ) PMID:25403746
- fat1.L: (NF stage 33 and 34, RNA in situ) PMID:24801179; (NF stage 27, RNA in situ) PMID:24801179
- fbl.L: (NF stage 25, RNA in situ) PMID:35041640; (NF stage 32, RNA in situ) PMID:35041640
- fbn3.L: (NF stage 40, RNA in situ) PMID:16607639; (NF stage 16, RNA in situ) PMID:16607639; 3 more
- fbrsl1.L: (NF stage 19 to 23, RNA in situ) PMID:38501224; (NF stage 19, RNA in situ) PMID:38501224; 5 more
- fbxl14.S: (NF stage 26, RNA in situ) PMID:26327321; (NF stage 29 and 30, RNA in situ) PMID:26327321
- fbxl15.L: (NF stage 29 and 30, RNA in situ) PMID:26327321; (NF stage 26 to 29/30, RNA in situ) PMID:26327321
- fbxl19.S: (NF stage 26, RNA in situ) PMID:26327321; (NF stage 26 to 29/30, RNA in situ) PMID:26327321
- fbxo11.L: (NF stage 29 and 30, RNA in situ) PMID:26327321; (NF stage 26, RNA in situ) PMID:26327321
- fbxo28.S: (NF stage 29 and 30, RNA in situ) PMID:26327321
- fbxo43.L: (NF stage 29 and 30, RNA in situ) PMID:26327321
- fbxo7.L: (NF stage 26, RNA in situ) PMID:26327321; (NF stage 29 and 30, RNA in situ) PMID:26327321
- fbxo9.L: (NF stage 29 and 30, RNA in situ) PMID:26327321
- fbxw2.L: (NF stage 26 to 29/30, RNA in situ) PMID:26327321; (NF stage 26, RNA in situ) PMID:26327321
- fbxw7.L (F-box and WD repeat domain containing 7 L homeolog): (NF stage 28, RNA in situ) PMID:26327321; (NF stage 32 to 33/34, RNA in situ) PMID:20047651; 3 more
- fermt1.S: (NF stage 35 and 36, RNA in situ) PMID:21761481; (NF stage 28, RNA in situ) PMID:21761481
- fermt2.L: (NF stage 25, RNA in situ) PMID:21761481; (NF stage 29 and 30, RNA in situ) PMID:21761481; 1 more
- fermt3.L: (NF stage 28, RNA in situ) PMID:21761481; (NF stage 35 and 36, RNA in situ) PMID:21761481
- fez1.L (fasciculation and elongation protein zeta 1 L homeolog): (NF stage 12 to 45, RNA in situ) PMID:10781957; (NF stage 17, RNA in situ) PMID:10781957; 1 more
- fezf1.S: (NF stage 37 and 38, RNA in situ) PMID:26321920
- fezf2.L: (NF stage 32, RNA in situ) PMID:25281935; (NF stage 29 and 30, RNA in situ) PMID:25281935; 2 more
- fgf10.L: (NF stage 35 and 36, RNA in situ) PMID:27320915
- fgf10.S: (NF stage 33 and 34 to 35/36, RNA in situ) PMID:25156440
- fgf13.L (fibroblast growth factor 13 L homeolog): (NF stage 23, RNA in situ) PMID:17584734; (NF stage 21, RNA in situ) PMID:17584734
- fgf2.L: (NF stage 52, RNA in situ) PMID:29291977; (NF stage 15, RNA in situ) PMID:12399303
- fgf3.L: (NF stage 15, RNA in situ) PMID:29086464; (NF stage 14 to 15, RNA in situ) PMID:29086464
- fgf3.S: (NF stage 13, RNA in situ) PMID:9879707; (NF stage 28, RNA in situ) PMID:20206618; 6 more
- fgf4.L: (NF stage 31, RNA in situ) PMID:8619955
- fgf7.L: (NF stage 35 and 36, RNA in situ) PMID:27320915; (NF stage 33 and 34 to 35/36, RNA in situ) PMID:25156440
- fgf8.L: (NF stage 35 and 36 to 37/38, RNA in situ) PMID:11731236; (NF stage 17, RNA in situ) PMID:15617676; 37 more
- fgf9.S: (NF stage 33 and 34 to 35/36, RNA in situ) PMID:25156440
- fgfr1.L: (NF stage 29 and 30, RNA in situ) PMID:7655077; (NF stage 19, RNA in situ) PMID:10642793
- fgfr1.S (fibroblast growth factor receptor 1 S homeolog): (NF stage 24, RNA in situ) PMID:15298682; (NF stage 29 and 30, RNA in situ) PMID:11836786; 2 more
- fgfr2.L: (NF stage 19, RNA in situ) PMID:10642793; (NF stage 35 and 36, RNA in situ) PMID:20071533
- fgfr3.L: (NF stage 40, RNA in situ) PMID:20044036; (NF stage 19, RNA in situ) PMID:10642793; 6 more
- fgfr4.L: (NF stage 33 and 34 to 35/36, RNA in situ) PMID:25156440; (NF stage 18, RNA in situ) PMID:15128657; 2 more
- fgfr4.S: (NF stage 29 and 30, RNA in situ) PMID:7655077
- fgfrl1.L (fibroblast growth factor receptor like 1 L homeolog): (NF stage 26, RNA in situ) PMID:15254904; (NF stage 22, RNA in situ) PMID:15254904; 1 more
- fhl3.L: (NF stage 13, RNA in situ) PMID:34161771
- ficd.S: (NF stage 10.5 to 29/30, RNA in situ) PMID:9831640
- fkbp1a.L: (NF stage 28, RNA in situ) PMID:9344875; (NF stage 31, RNA in situ) PMID:9344875
- flot1.L: (NF stage 19 to 20, RNA in situ) PMID:15517583; (NF stage 31, RNA in situ) PMID:15517583; 4 more
- flot1.S: (NF stage 33 and 34, RNA in situ) PMID:15517583; (NF stage 31, RNA in situ) PMID:15517583; 1 more
- flrt2.L: (NF stage 32 to 40, RNA in situ) PMID:14688794; (NF stage 28, RNA in situ) PMID:14688794
- flrt3.L (fibronectin leucine rich transmembrane protein 3 L homeolog): (NF stage 17, RNA in situ) PMID:27913219; (NF stage 16 to 18, RNA in situ) PMID:14688794; 1 more
- fmr1.L: (NF stage 47, RNA in situ) PMID:16281176; (NF stage 26, RNA in situ) PMID:16281176; 5 more
- foxa1.L (forkhead box A1 L homeolog): (NF stage 32, RNA in situ) PMID:26546114; (NF stage 35 and 36, RNA in situ) PMID:8735935; 3 more
- foxa1.S: (NF stage 14, RNA in situ) PMID:21276789
- foxa2.L: (NF stage 15, RNA in situ) PMID:20534674; (NF stage 18, RNA in situ) PMID:17507400; 21 more
- foxa4.L: (NF stage 11 to 13, RNA in situ) PMID:8735935; (NF stage 14, RNA in situ) PMID:21276789; 4 more
- foxb1.L: (NF stage 11 to 23, RNA in situ) PMID:15656969
- foxb2.L: (NF stage 8 to 16, RNA in situ) PMID:15656969
- foxb2.S: (NF stage 35 and 36, RNA in situ) PMID:12204271; (NF stage 41, RNA in situ) PMID:12204271
- foxc1.S: (NF stage 28, RNA in situ) PMID:22954963
- foxc2.L: (NF stage 32, RNA in situ) PMID:8735935; (NF stage 35 and 36, RNA in situ) PMID:20431116
- foxd1.L: (NF stage 11 to 35/36, RNA in situ) PMID:15656969; (NF stage 21, RNA in situ) PMID:11804794; 1 more
- foxd2.S: (NF stage 37 and 38, RNA in situ) PMID:11804794; (NF stage 29 and 30, RNA in situ) PMID:11804794; 3 more
- foxd3.L: (NF stage 22, RNA in situ) PMID:22318231; (NF stage 29 and 30, RNA in situ) PMID:11335115; 3 more
- foxd4l1.L (forkhead box D4 like 1, gene 1 L homeolog): (NF stage 14, RNA in situ) PMID:21276789; (NF stage 1 to 35/36, RNA in situ) PMID:15656969; 4 more
- foxd4l1.S: (NF stage 14, RNA in situ) PMID:23824578
- foxf1.L: (NF stage 35 and 36, RNA in situ) PMID:27320915; (NF stage 23, RNA in situ) PMID:10525191; 2 more
- foxf1.S: (NF stage 40, RNA in situ) PMID:11291856
- foxg1.L: (NF stage 20, RNA in situ) PMID:24570397; (NF stage 35 and 36, RNA in situ) PMID:16936074; 37 more
- foxi1.L: (NF stage 33 and 34, RNA in situ) PMID:25403746
- foxi3.2.L: (NF stage 24, RNA in situ) PMID:16079156
- foxi3.2.S: (NF stage 33 and 34, RNA in situ) PMID:15744668; (NF stage 35 and 36, RNA in situ) PMID:15744668
- foxi3.L: (NF stage 32 to 33/34, RNA in situ) PMID:15223346; (NF stage 21 to 22, RNA in situ) PMID:15223346; 3 more
- foxj1.L: (NF stage 16, RNA in situ) PMID:26217756; (NF stage 45, RNA in situ) PMID:32376681; 7 more
- foxj1.S: (NF stage 21, RNA in situ) PMID:24899310; (NF stage 16, RNA in situ) PMID:24598162; 1 more
- foxj2.S: (NF stage 35 and 36, RNA in situ) PMID:16461016; (NF stage 28, RNA in situ) PMID:16461016
- foxk2.L: (NF stage 5 (16-cell) to 35/36, RNA in situ) PMID:14986136; (NF stage 8 to 35/36, RNA in situ) PMID:15656969
- foxl2.S: (NF stage 35 and 36, RNA in situ) PMID:15744668
- foxm1.S: (NF stage 22, RNA in situ) PMID:15744668; (NF stage 26, RNA in situ) PMID:15744668; 4 more
- foxn2.S: (NF stage 33 and 34, RNA in situ) PMID:16525939; (NF stage 29 and 30, RNA in situ) PMID:16525939
- foxn3.S: (NF stage 37 and 38, RNA in situ) PMID:16525939; (NF stage 29 and 30, RNA in situ) PMID:16525939
- foxn4.L: (NF stage 45, RNA in situ) PMID:27670931
- foxn4.S: (NF stage 29 and 30, RNA in situ) PMID:16525939; (NF stage 45, RNA in situ) PMID:17110173; 6 more
- foxo4.L: (NF stage 37 and 38, RNA in situ) PMID:19895805
- foxo6.S: (NF stage 32, RNA in situ) PMID:19895805
- foxp1.S: (NF stage 35 and 36, RNA in situ) PMID:15744668; (NF stage 31, RNA in situ) PMID:15744668
- frs2.L: (NF stage 29 and 30, RNA in situ) PMID:11836786; (NF stage 26, RNA in situ) PMID:11836786
- frs3.S: (NF stage 28, RNA in situ) PMID:25446028; (NF stage 15 to 20, RNA in situ) PMID:25446028; 3 more
- fry.L: (NF stage 35 and 36, RNA in situ) PMID:30375416
- fst.L: (NF stage 18, RNA in situ) PMID:15893974; (NF stage 33 and 34, RNA in situ) PMID:15893974; 1 more
- fstl1.L: (NF stage 24, RNA in situ) PMID:9920730; (NF stage 14 to 17, RNA in situ) PMID:9920730; 2 more
- fth1.S: (NF stage 32, RNA in situ) PMID:21084603
- fubp1.L: (NF stage 33 and 34, RNA in situ) PMID:12403722
- fxr1.L: (NF stage 28, RNA in situ) PMID:20197067
- fxyd2.S: (NF stage 28 to 39, RNA in situ) PMID:11686233; (NF stage 35 and 36, RNA in situ) PMID:17875669
- fyn.L: (NF stage 28, RNA in situ) PMID:19123139; (NF stage 31, RNA in situ) PMID:19123139; 2 more
- fzd1.L: (NF stage 35 and 36, RNA in situ) PMID:22028899
- fzd10.L: (NF stage 25, RNA in situ) PMID:22028899; (NF stage 22, RNA in situ) PMID:11097845; 2 more
- fzd10.S: (NF stage 26, RNA in situ) PMID:19716814; (NF stage 22 to 26, RNA in situ) PMID:10446283; 3 more
- fzd2.S: (NF stage 31, RNA in situ) PMID:10495293; (NF stage 26, RNA in situ) PMID:10495293; 1 more
- fzd3.L: (NF stage 28, RNA in situ) PMID:28427856; (NF stage 35 and 36, RNA in situ) PMID:9510023; 7 more
- fzd4.L (frizzled class receptor 4 L homeolog): (NF stage 25, RNA in situ) PMID:22028899; (NF stage 35 and 36, RNA in situ) PMID:22028899
- fzd4.S: (NF stage 35 and 36, RNA in situ) PMID:22028899; (NF stage 25, RNA in situ) PMID:22028899; 2 more
- fzd6.S: (NF stage 35 and 36, RNA in situ) PMID:22028899
- fzd7.L: (NF stage 26 to 31, RNA in situ) PMID:10727861; (NF stage 29 and 30, RNA in situ) PMID:10446283; 6 more
- fzd8.L: (NF stage 10.5 to 19, RNA in situ) PMID:9651509; (NF stage 35 and 36, RNA in situ) PMID:22028899
- gab1.L: (NF stage 32, RNA in situ) PMID:22196400
- gab2.L: (NF stage 32, RNA in situ) PMID:22196400
- gab3.L (GRB2 associated binding protein 3 L homeolog): (NF stage 32, RNA in situ) PMID:22196400
- gabbr1.L: (NF stage 24 to 26, RNA in situ) PMID:21384470; (NF stage 20 to 22, RNA in situ) PMID:21384470; 3 more
- gabbr2.S: (NF stage 24 to 26, RNA in situ) PMID:21384470; (NF stage 33 and 34 to 35/36, RNA in situ) PMID:21384470; 2 more
- gabra1.L: (NF stage 35 and 36, RNA in situ) PMID:21384470; (NF stage 24 to 26, RNA in situ) PMID:21384470; 2 more
- gabra2.L: (NF stage 33 and 34 to 35/36, RNA in situ) PMID:21384470; (NF stage 29 and 30 to 31, RNA in situ) PMID:21384470; 2 more
- gabra2.S: (NF stage 29 and 30 to 31, RNA in situ) PMID:21384470; (NF stage 33 and 34 to 35/36, RNA in situ) PMID:21384470; 1 more
- gabrg3.S: (NF stage 35 and 36, RNA in situ) PMID:21384470; (NF stage 33 and 34 to 35/36, RNA in situ) PMID:21384470; 1 more
- gad1.L: (NF stage 66, RNA in situ) PMID:12746875; (NF stage 35 and 36, RNA in situ) PMID:30919914; 8 more
- gadd45b.L: (NF stage 32, RNA in situ) PMID:21854844
- gadd45g.L: (NF stage 32 to 33/34, RNA in situ) PMID:20801111; (NF stage 32, RNA in situ) PMID:21854844; 4 more
- gal.2.L: (NF stage 40, RNA in situ) PMID:18773496; (NF stage 40 to 42, RNA in situ) PMID:18773496
- galnt16.L: (NF stage 27, RNA in situ) PMID:18417620
- gap43.L: (NF stage 29 and 30, RNA in situ) PMID:8593582; (NF stage 33 and 34, RNA in situ) PMID:8593582; 2 more
- gas1.L: (NF stage 26 to 32, RNA in situ) PMID:28634230
- gask1b.S: (NF stage 25, RNA in situ) PMID:18956345; (NF stage 33 and 34, RNA in situ) PMID:18956345
- gata2.L: (NF stage 9 to 39, RNA in situ) PMID:8088437; (NF stage 26, RNA in situ) PMID:11030622; 2 more
- gata3.S (GATA binding protein 3 S homeolog): (NF stage 33 and 34, RNA in situ) PMID:10769228; (NF stage 35 and 36, RNA in situ) PMID:18715948; 2 more
- gata4.L: (NF stage 33 and 34, RNA in situ) PMID:19765572
- gata6.L: (NF stage 35 and 36, RNA in situ) PMID:27320915
- gatm.L: (NF stage 25, RNA in situ) PMID:19598125; (NF stage 35 and 36, RNA in situ) PMID:19598125
- gbx2.2.L: (NF stage 13, RNA in situ) PMID:11923198; (NF stage 14, RNA in situ) PMID:11923198; 7 more
- gbx2.S (gastrulation brain homeobox 2, gene 1 S homeolog): (NF stage 21, RNA in situ) PMID:16397897; (NF stage 15 to 16, RNA in situ) PMID:24715458; 10 more
- gdf10.L: (NF stage 41, RNA in situ) PMID:12885561; (NF stage 35 and 36, RNA in situ) PMID:12885561; 1 more
- gdf11.L: (NF stage 20, RNA in situ) PMID:20807570; (NF stage 28, RNA in situ) PMID:20807570; 2 more
- gdf6.S: (NF stage 11 to 32, RNA in situ) PMID:10393114
- gdf7.S: (NF stage 25, RNA in situ) PMID:10906478; (NF stage 35 and 36, RNA in situ) PMID:10906478; 1 more
- gdnf.L: (NF stage 31, RNA in situ) PMID:17049928; (NF stage 26, RNA in situ) PMID:17049928; 1 more
- gfi1.L: (NF stage 24, RNA in situ) PMID:27576864
- gins1.S: (NF stage 33 and 34, RNA in situ) PMID:15533822; (NF stage 26, RNA in situ) PMID:15533822; 2 more
- gins2.L: (NF stage 31 to 37/38, RNA in situ) PMID:15533822; (NF stage 33 and 34, RNA in situ) PMID:18509549; 2 more
- gins3.L: (NF stage 32 to 37/38, RNA in situ) PMID:15533822
- gins4.L: (NF stage 37 and 38, RNA in situ) PMID:15533822; (NF stage 26, RNA in situ) PMID:15533822; 2 more
- gja1.L: (adult frog stage, RNA in situ) PMID:36768481; (NF stage 32, RNA in situ) PMID:11578879; 1 more
- gja3.L (gap junction protein alpha 3 L homeolog): (adult frog stage, RNA in situ) PMID:36768481
- gjb1.L (gap junction protein beta 1 L homeolog): (NF stage 10 to 20, RNA in situ) PMID:36768481
- gjc1.L: (NF stage 29 and 30 to 33/34, RNA in situ) PMID:12456713; (NF stage 33 and 34, RNA in situ) PMID:12456713; 3 more
- gli1.L: (NF stage 35 and 36, RNA in situ) PMID:27320915; (NF stage 35 and 36, RNA in situ) PMID:16687448
- gli1.S: (NF stage 27, RNA in situ) PMID:23685334; (NF stage 17, RNA in situ) PMID:20534674; 3 more
- gli2.L: (NF stage 20, RNA in situ) PMID:27320915; (NF stage 41, RNA in situ) PMID:12620982; 4 more
- gli2.S: (NF stage 41, RNA in situ) PMID:12620982
- gli3.L (GLI family zinc finger 3 L homeolog): (NF stage 23 to 25, RNA in situ) PMID:27320915; (NF stage 33 and 34 to 35/36, RNA in situ) PMID:27320915; 8 more
- glipr2.S: (NF stage 13 to 17, RNA in situ) PMID:16871635; (NF stage 20 to 23, RNA in situ) PMID:16871635
- glis2.S: (NF stage 22, RNA in situ) PMID:16112102; (NF stage 26, RNA in situ) PMID:16112102; 1 more
- gmnn.L: (NF stage 14, RNA in situ) PMID:23824578
- gmnn.S: (NF stage 28, RNA in situ) PMID:16024661
- gna11.S: (NF stage 35 and 36, RNA in situ) PMID:29530879
- gna13.S: (NF stage 35 and 36, RNA in situ) PMID:29530879
- gnai1.S: (NF stage 35 and 36, RNA in situ) PMID:29530879

Structure: nervous system
Anatomical system that has as its parts the brain and spinal cord, nerves, ganglia, and parts of the receptor organs and that receives and interprets stimuli and transmits impulses to the effector organs.
Identifier: XAO:0000177
Parent terms: is a anatomical system
Child terms with annotated genes: sensory system (1619)
